GO term: mating pheromone activity
Species: Saccharomyces cerevisiae S288C
Database: Gene Ontology annotations
Description: The activity of binding to and activating specific cell surface receptors, thereby inducing a behavioral or physiological response(s) from a responding organism or cell that leads to the transfer or union of genetic material between organisms or cells. The mating pheromone can either be retained on the cell surface or secreted.
Identifier: GO:0000772
Parent terms: is a pheromone activity
Aspect: molecular function
Evidence codes: IDA direct assay; IEA electronic annotation; IMP mutant phenotype

Genes annotated directly (4):
- MF(ALPHA)1 (Mf(Alpha)1p): enables, IMP PMID:3887136; IDA PMID:6306574; IEA
- MF(ALPHA)2 (Mf(Alpha)2p): enables, IMP PMID:3887136; IDA PMID:6306574; IEA
- MFA1 (mating pheromone a): enables, IMP PMID:3285180; IEA
- MFA2 (mating pheromone a): enables, IMP PMID:3285180; IEA
